# hematopoietic stem cell differentiation

Organism: Canis lupus familiaris
Source: Gene Ontology annotations
Aspect: biological process
Evidence codes: IEA electronic annotation

The process in which a relatively unspecialized cell acquires specialized features of a hematopoietic stem cell. A stem cell is a cell that retains the ability to divide and proliferate throughout life to provide progenitor cells that can differentiate into specialized cells.

Genes annotated directly: involved in, IEA (4):
BATF, HOXB4, LMBR1L, SFRP1

Identifier: GO:0060218
Synonyms: haematopoietic stem cell differentiation; haemopoietic stem cell differentiation; hemopoietic stem cell differentiation
Parent terms: is a hematopoietic progenitor cell differentiation; is a stem cell differentiation
